Organism: Homo sapiens
Source: Enrichr library Virus-Host PPI P-HIPSTer 2020
Set type: human proteins that interact, or are predicted to interact, with a virus or viral protein
Resource: http://phipster.org/

Genes (10):
- ATM (ATM serine/threonine kinase)
- BAG3 (BAG cochaperone 3)
- BRCA1 (BRCA1 DNA repair associated)
- GRB2 (growth factor receptor bound protein 2)
- RB1 (RB transcriptional corepressor 1)
- RBL1 (RB transcriptional corepressor like 1)
- RBL2 (RB transcriptional corepressor like 2)
- SRC (SRC proto-oncogene, non-receptor tyrosine kinase)
- STAT1 (signal transducer and activator of transcription 1)
- STAT3 (signal transducer and activator of transcription 3)

Set: Human papillomavirus 109 E6 protein (gene: E6)
